Organism: Homo sapiens
Source: ChEA3 tissue library, colon
Content: genes co-expressed with the factor in samples of this tissue

Co-expressed genes (300):
MPV17L, POLR2J3, SCAND2P, ZNF527, MDM4, USP8, GPR82, ATP9B, SMAD2, ALG11, HERC4, CFLAR, KIAA1328, ZNF891, ADAMTSL3, ZNF611, ZNF774, ZNF506, FAM228B, LRCH3, ZNF26, ZNF850, LRIG2, TMEM212, CCDC125,
FSIP2, FTO, FAM221A, SLC27A5, ZNF765, C12orf76, RP11-124L9.2, ZNF8, DNAH7, MAB21L3, FRK, ASB3, CNKSR3, ODF2L, ZNF788P, HELB, ZFP14, ATXN3, ZNF675, SFXN2, SFT2D2, SSTR2, ZNF562, RPS6KA5, HNRNPA1P54,
SLC35E3, RASEF, KCNB1, PLEKHA5, GTF2IRD2, MTRFR, PGBD4, GABPB2, ABHD18, ZNF766, ORC4, CYSLTR1, TCEANC2, RP11-10O17.1, MLANA, HINFP, AL023806.1, SHPRH, ZNF791, WDPCP, OLA1P3, TRMT9B, WDR31, CCDC90B, ZNF383,
NRDE2, POU5F2, AGO3, EYS, CSPG4P12, ZNF726, ZNF280D, TCF23, RP11-307A17.2, ZSCAN30, PDE6A, HTN3, MIPOL1, THAP6, ZNF554, FAM241A, ZNF445, CHST12, FBXL20, SAG, INTU, ZNF347, RPAP2, CCDC144BP, YAF2,
WTIP, CATSPERG, ZNF426, CATSPER2, NPFFR1, ZNF557, ZNF670-ZNF695, TEX9, TMEM45A, TMEM116, MORC4, LIN28A, LYRM7, PPIP5K2, CFAP54, CCDC122, KYNU, CYB5R5, NANOG, ZNF605, DRC8, UNC80, ZNF419, P2RX5-TAX1BP3, CLN5,
NEDD4, NME7, RP11-169L17.3, TMEM182, C15orf40, SZT2, TMEM192, ZNF431, GK5, DLEU1, ZBTB8B, AC110926.4, MTO1, YIPF4, INO80C, YWHAQP5, HYPK, SCAI, PKD1L2, MBD5, NDUFV3, ZBTB8A, ACOT11, ZNF793, KIF6,
CEP43, ZNF382, RP5-1000K24.2, FAM227A, KPNA5, TERB1, HTN1, SLFN12L, PCDHGA8, QTMAN, KLRD1, PXMP4, ZNF268, FAM153CP, ASTN2, PCBD2, KCNC4, PAAF1, CCDC30, RP11-586D19.1, ZNF844, ZNF785, ZNF713, ZNF19, GOLGA8R,
VPS53, STK33, TYW5, SPEF2, ZNF283, TSPAN10, SPATA6L, CACNA1A, METTL21A, MCF2L2, CYB5R4, ZNF665, ARL17B, PDE4DIP, CCDC144A, ZNF7, NKAP, ALG14, CA5A, AP4S1, ZNF480, ZNF519, ZDHHC15, FRRS1L, SRGAP1,
ADGRD2, ZNF470, AK9, DOCK7, LCLAT1, INPP5B, LDHAL6CP, C2orf81, C2orf92, MYLK3, SLC60A2, PHC3, PUS7L, SLC36A2, CFAP97D1, KIR3DX1, SOD2, DPY19L2P2, TCTN1, HEMK1, KCNG4, ZNF320, BBIP1, GALR1, EFCAB3,
ZNF667, DNAAF1, NABP1, ATP6V0A2, CYP1A2, CA5B, INTS6, L3MBTL4, MAS1, ICA1L, OPA3, CRYZL1, HYKK, ZNF808, CICP27, SEC14L6, TRIM73, FAM47E, ESR2, CEACAM22P, ADAM32, HOOK3, KLF8, TRIM72, C4orf36,
TBC1D32, CFAP251, SCLY, GPALPP1, KIAA2012, CRYBB2P1, ZBTB25, APOL4, DENND2C, CYP4F8, ZNF90, TOGARAM2, MAP3K13, CFAP74, MAPKAPK5, OR7D2, MORN3, DMAC2L, ZNF549, RP11-646I6.3, ZNF70, ALPK1, EFCAB6, ZNF225, SLC7A14,
PCDHA4, CCDC144CP, IRGQ, SHISA9, ASPA, CRX, RP11-111M22.2, ZNF493, NUGGC, RRN3P3, EFCAB12, MPLKIP, XPNPEP3, ZNF101, RNF125, SLC1A6, CTD-2554C21.2, KIN, ZNF568, BAZ2B, TIGD1, KCNA7, RAD51D, CCL16, S100PBP

Transcription factor: ZNF814 (zinc finger protein 814)
